Organism: Mus musculus
Source: miEAA, miRTarBase mature

microRNAs (2):
- mmu-miR-15a-5p
- mmu-miR-301b-3p

microRNA set: Lrp1b
